Organism: Homo sapiens
Source: Enrichr library Virus-Host PPI P-HIPSTer 2020
Set type: human proteins that interact, or are predicted to interact, with a virus or viral protein
Resource: http://phipster.org/

Genes (118):
APOH, APP, ARHGEF11, ARHGEF4, ATM, ATP1B1, B2M, BAG3, BRCA1, C1R, C1S, C2, C4BPA, C6, CBX5, CD46, CD55, CD8A, CDK2, CFB, CFH, CFHR3, CFHR4, CFHR5, CMAS,
CR2, CSMD1, CSMD2, CSMD3, CSNK2A1, CSNK2A2, CUL1, CUL3, CUL4B, DAAM1, DIAPH1, DIDO1, EGFR, EIF2A, EIF2AK2, ELAVL1, ENAH, EP300, ESR1, EVL, EZR, F13B, F2, FASLG, FBLN7,
FBXO11, FN1, GABBR1, GRB2, GSK3B, HLA-DMA, HSPA4, ICAM1, ICAM2, ICAM4, ITGA4, ITSN1, LILRB1, LILRB2, MASP2, MDM2, MEX3C, NMT1, NOTCH1, NPM1, PAPPA2, PDE4D, PFAS, RAD23B, SELE,
SELL, SELP, SEZ6, SEZ6L, SEZ6L2, SFN, SIAH1, SMURF1, SOS2, SQSTM1, SRC, SRPK2, SRPX, STAT1, STAT3, SUMO1, SUSD4, SVEP1, TARS1, TERF1, TERF2, TP53, TPO, TRIB3, TRIM28,
TUBA1A, TUBA1B, TUBA1C, TUBA4A, TUBB4B, UBC, UBD, VARS1, VCAM1, VCAN, VSTM2B, WASF1, YWHAB, YWHAE, YWHAG, YWHAH, YWHAQ, YWHAZ

Gene set: Coxsackievirus B2 full_polyprotein 1..2187
